utilization of nitrogen source: decreased (phenylalanine)
Nakaseomyces glabratus CBS 138, Candida Genome Database phenotype annotations

Parent terms: is a utilization of nitrogen source: decreased

Genes whose perturbation gives this phenotype (1):
- GLN3 (nitrogen-responsive transcriptional regulator GLN3): null, haploid, classical genetics PMID:33879640
